Melorheostosis
Homo sapiens, Human Phenotype Ontology gene annotations

Regions of sclerosing hyperostosis in the cortex of long bones, which might have a radiologic appearance of dripping candle wax.

Identifier: HP:6000817
Parent terms: is a Abnormal long bone morphology

Genes with this phenotype in their diseases (2):
- LEMD3 (LEM domain containing 3): Buschke-Ollendorff syndrome (OMIM:166700)
- MAP2K1 (mitogen-activated protein kinase kinase 1): melorheostosis (OMIM:155950)
